Gene set: Yaba monkey tumor virus 84R
Species: Homo sapiens
Database: Enrichr library Virus-Host PPI P-HIPSTer 2020
Set type: human proteins that interact, or are predicted to interact, with a virus or viral protein
Resource: http://phipster.org/

Genes (48):
SMARCA4, EP400, GRB2, ELAVL1, PAICS, STAT1, SIRT1, YWHAG, SFN, APP, HSPA8, CHD4, ATM, YWHAE, DDX21, AHCY, YWHAQ, HSPA5, UBC, PKM, INO80, TK1, STAT3, YWHAB, YWHAH,
DDX5, BAG3, ESR1, SMARCA5, CHD1, FN1, PSMD4, MAGOH, TRIM28, EZR, EP300, SRC, EIF4A3, DHX9, ARRB2, YWHAZ, PLS3, CDK2, TERF2, VCP, DDX3X, TERF1, BRCA1
